Disease: Parietal bossing
Species: Homo sapiens
Database: DisGeNET, all sources
UMLS: C1857126
Class: Finding

Score 0.1 to 0.3 (7):
- RUNX2 (RUNX family transcription factor 2)
- EP300 (EP300 lysine acetyltransferase)
- PTCH1 (patched 1)
- PTPN11 (protein tyrosine phosphatase non-receptor type 11)
- PTCH2 (patched 2)
- POLR3A (RNA polymerase III subunit A)
- SUFU (SUFU negative regulator of hedgehog signaling)
